resistance to chemicals: increased (spermine)
Candida albicans SC5314, Candida Genome Database phenotype annotations

Parent terms: is a resistance to chemicals: increased

Genes whose perturbation gives this phenotype (1):
- SKY1: null, homozygous diploid, classical genetics PMID:35601106
